Organism: Homo sapiens
Source: Harmonizome dataset DisGeNET Gene-Disease Associations
Set type: disease
Association: gene-disease associations curated from genetic association studies
Measurement: genetic association by data aggregation from genome-wide association and other genetic association studies

Genes (11):
B3GAT1 CD34 DEFB1 FOXP3 IFNAR1 IL6 IL7 ITIH4 MMP1 SLPI THBS1

Gene list: Direct Contact Transmission Infection
Link: https://www.disgenet.org/browser/0/1/0/C1707758
